Organism: Homo sapiens
Source: Enrichr library Rare Diseases AutoRIF Gene Lists
Set type: genes associated with a disease
Resource: https://amp.pharm.mssm.edu/geneshot/

Genes (104):
ABCB1, ADORA1, APOE, ARX, ASL, BABAM2, BAD, BCR, BDNF, C3, CA1, CA2, CA3, CACNA1A, CACNA1G, CACNA1H, CACNA1I, CACNA2D2, CACNB4, CACNG2, CASP3, CAV2, CAV3, CBLIF, CDKL5,
CHRNA4, CHRNA7, CHRNB2, CLC, CLCN2, CNTNAP2, COIL, CYP3A4, DCX, DMD, ECD, EFHC1, EPM2A, F2, F3, FH, FMR1, FOS, GABRA1, GABRA5, GABRB2, GABRB3, GABRG2, GAL, GFAP,
GRIA4, GRM5, HAL, HCN1, HCN2, HP, ITCH, KCNA1, KCNJ10, KCNJ11, KCNQ2, KCNQ3, KY, LGI1, MAL, MALL, MARCO, MECP2, MTOR, NAV1, NES, NHLRC1, NPL, NPY, NUCLEOLIN,
PALM, PAX6, PGP, POLE, POMC, PRKN, PTGS2, RELN, REN, RHO, SCN1A, SCN1B, SCN2A, SCN8A, SLC1A1, SLC2A1, SLC6A1, SLC6A8, STAM, SV2A, TERT, TG, TLE5, TRH, TSC1,
TSC2, TTK, UBE3A, ZEB2

Gene set: Epilepsy juvenile absence
